Organism: Homo sapiens
Source: UniBind robust binding sites (part 2 of 2)
Method: ChIP-seq peaks with a well-placed motif match, within 1000 bases of a transcription start site; from most of the collection's experiments

Genes with a site, most supported first, continued:
RSAD2, CMPK2, ENSG00000236790, ID2-AS1, ID2, MBOAT2, ENSG00000290023, LOC105373418, AC082651.4, NOL10, RN7SL832P, ENSG00000239899, MIR548S, MIR3681HG, ENSG00000290030, NBAS, RN7SKP168, ENSG00000213403, TTC32, ENSG00000271991, LAPTM4A, ENSG00000223734, AC012506.2, ENSG00000235497, TP53I3,
NCOA1, ENSG00000217643, KIF3C, MPV17, SNX17, KRTCAP3, SPATA31H1, ZNF512, ENSG00000259080, SUPT7L, SLC4A1AP, LOC105374378, BABAM2, RBKS, AC074011.1, RNA5SP89, LOC100505774, PPP1CB, CLIP4, AL133243.3, BIRC6-AS2, RASGRP3, LINC03063, ENSG00000290100, ATL2,
SRSF7, GEMIN6, SOS1, VDAC1P13, MTA3, LINC01819, LRPPRC, ENSG00000288707, RPL36AP14, RHOQ, ATP6V1E2, PIGF, MCFD2-AS1, AC073283.2, LOC100506235, ENSG00000239995, CHAC2, AC008280.3, CIMIP6, AC092839.2, SPTBN1, ENSG00000231334, ENSG00000290071, ENSG00000289606, PUS10,
PEX13, SANBR, B3GNT2, AC093159.1, EHBP1, AC092567.1, MDH1, WDPCP, ENSG00000288932, CEP68, LINC02245, PNO1, DNAAF10, ARHGAP25, SMANTIS, PCBP1-AS1, AC016700.3, C2orf42, TIA1, CD207, AC007881.2, RNU6-105P, MTHFD2, TTC31, CCDC142,
LBX2, LBX2-AS1, LINC01293, ENSG00000228225, RETSAT, ELMOD3, ST3GAL5, IMMT, AC009309.1, KDM3A, RPIA, EIF2AK3, STARD7, ENSG00000204685, ACTR1B, MAP4K4, ENSG00000288948, IL1R1, IL18RAP, SLC9A2, LOC100631243, FHL2, AC018802.2, SULT1C4, LIMS1,
RANBP2, CCDC138, AC017002.6, ENSG00000278962, AC092645.2, ENSG00000231747, PAX8-AS1, AC104653.2, TMEM37, RALB, RNU4ATAC, ENSG00000265451, CLASP1, NIFK-AS1, ENSG00000288524, GYPC, UGGT1, ENSG00000289982, FAM168B, PLEKHB2, ENSG00000289534, CCNT2, ENSG00000224043, QTMAN, AC009951.5,
ZEB2, ENSG00000279166, ENSG00000229143, RIF1, ARL6IP6, PRPF40A, GPD2, GALNT5, ERMN, PSMD14, PSMD14-DT, SCN9A, B3GALT1-AS1, NOSTRIN, DHRS9, PPIG, SSB, METTL5, SP5, LINC01124, ERICH2, ENSG00000234350, AC007405.4, CYBRD1, ENSG00000288958,
AC104088.3, CDCA7, LINC01305, GPR155, ENSG00000226853, WIPF1, MTX2, AGPS, NFE2L2, AGPS-DT, IFT70B, OSBPL6, CALCRL, GULP1, OSGEPL1, OSGEPL1-AS1, MFSD6, ENSG00000290089, NEMP2, NEMP2-DT, RNU6-169P, LINC01825, STK17B, HECW2-AS1, C2orf66,
SF3B1, PLCL1, SATB2, C2orf69, LOC101927687, CLK1, CFLAR, CFLAR-AS1, AC007283.1, CASP10, METTL21A, LOC105373854, ATIC, LINC00607, ARPC2, TMBIM1, CTDSP1, ENSG00000236445, DNAJB2, SPEGNB, GMPPA, ASIC4, INHA, OBSL1, LOC105373888,
ENSG00000233751, ENSG00000234193, FAM124B, RHBDD1, ENSG00000290086, ENSG00000289157, CAB39, ITM2C, EIF4E2, TIGD1, MIR5001, DGKD, AC013726.1, HJURP, ILKAP, GPR35, ING5, SRXN1, FAM110A, SNPH, FKBP1A, MIR6869, SIRPG-AS1, ZNF343, NOP56,
MIR1292, CPXM1, TCEAL9P1, RNF24, AL356414.1, LINC01433, ENSG00000252096, PCNA, CDS2, TMX4, ENSG00000229766, TASP1, DSTN, RRBP1, LINC00652, LCDR, AL121759.2, LINC00656, ENSG00000279164, LINC01431, ENSG00000279322, ID1, ENSG00000289875, MIR3193, BCL2L1,
ABALON, AL121583.1, DNMT3B, E2F1, GDF5, CEP250, MIR1289-1, AL035420.1, NORAD, EPB41L1, RBL1, AL136172.1, BLCAP, SNHG17, RALGAPB, ENSG00000288843, RN7SL443P, HNF4A-AS1, TNNC2, ZNF335, ELMO2, EYA2, RPL35AP, SNAP23P1, SPATA2,
CEBPB-AS1, LINC01270, RIPOR3, LINC01524, AURKA, CSTF1, CASS4, PCK1, PMEPA1, NKILA, NELFCD, ENSG00000285091, ADRM1, FNDC11, TPD52L2, ENSG00000268858, SAMSN1, SAMSN1-AS1, LOC105372738, AJ009632.2, USP25, ENSG00000233236, MIR155, ATP5PF, ENSG00000236056,
BACH1-IT3, GRIK1-AS3, AP000255.1, MIS18A, ENSG00000238220, PAXBP1, EPCIP-AS1, MORC3, AP000692.2, CLDN14-AS1, ENSG00000289221, CLDN14, TTC3, DYRK1A, ENSG00000205622, HMGN1, AP001619.1, UBASH3A, PDXK, ENSG00000226543, ADARB1, SSR4P1, BX322557.2, SPATC1L, ENSG00000228404,
MCM3AP, YBEY, C21orf58, ADA2, CECR2, BCL2L13, ATP6V1E1, MIR648, CLTCL1, MRPL40, UFD1, TXNRD2, AC007731.3, SDF2L1, AP000553.3, LOC107985532, YPEL1, RNA5SP493, TOP3B, ENSG00000249333, ZNF280A, IGLV3-19, IGLL1, SPECC1L, ENSG00000215464,
SPECC1L-ADORA2A, CRYBB1, PITPNB, TTC28-AS1, ENSG00000277460, GAS2L1, ENSG00000289846, ENSG00000249590, RNU6-564P, AC004832.4, AC004832.5, OSBP2, MORC2, TUG1, AC004542.1, SFI1, ENSG00000227813, YWHAH-AS1, ENSG00000288777, AL049747.1, RBFOX2, Z82215.1, MYH9, IL2RB, DDX17,
AL021707.9, CBX6, PDGFB, SYNGR1, GRAP2, ENSG00000229999, MRTFA, MIR4766, ST13, RANGAP1, TEF, CCDC134, TNFRSF13C, SEPTIN3, POLDIP3, Z93241.1, RNU12, CYB5R3, PACSIN2, PRR5, TBC1D22A, ENSG00000232897, LOC105377205, MIR6821, MOV10L1,
NCAPH2, ITPR1, ITPR1-DT, THUMPD3-AS1, SETD5, FANCD2, ENSG00000291078, IRAK2, GHRL, ENSG00000288969, VGLL4, AC022001.2, RAF1, IQSEC1, EAF1, METTL6, BTD, MIR563, TBC1D5, LOC105376975, EFHB, SAP18P3, KAT2B, TOP2B, MIR4442,
CMTM6, GLB1, TMPPE, AC011816.2, LRRFIP2, GOLGA4, ITGA9, VILL, PLCD1, SLC25A38, AC104850.2, ENSG00000291315, ZNF620, ENSG00000289169, SS18L2, SEC22C, ENSG00000289558, ENSG00000227245, C3orf86P, LARS2, CCRL2, CCR5AS, LRRC2-AS1, ENSG00000288718, CRIPTO,
NBEAL2, SETD2, ENSG00000227398, PTPN23, PTPN23-DT, SCAP, VPS26BP1, IP6K1, MON1A, IFRD2, RASSF1, RASSF1-AS1, DCAF1, GLYCTK, ENSG00000272305, RFT1, DCP1A, SELENOK, ENSG00000289063, CACNA2D3, AC098479.1, WDR53P1, MITF, FOXP1, MIR1284,
UBE2Q2P9, CCDC137P1, AC134508.2, GBE1, PROS1, CLDND1, CLDND1-AS1, CPOX, ENSG00000184220, NIT2, ADGRG7, NFKBIZ, ALCAM, DPPA2, AC117430.1, CD200R1, AC026341.1, IGSF11-AS1, TMEM39A, ADPRH, ENSG00000272967, LRRC58, BTNL12P, SEMA5B, LOC124906346,
RPN1, HMCES, AC137695.3, RPL32P3, MBD4, IFT122, TMCC1, LOC124906340, ATP2C1, ENSG00000250129, ACP3, ENSG00000251614, UBA5, ACAD11, BFSP2-AS1, CDV3, ANAPC13, CEP63, ENSG00000288700, PCCB, AC096992.2, ENSG00000214283, ENSG00000174715, FOXL2, FOXL2NB,
COPB2, COPB2-DT, AC117383.1, ENSG00000279147, PLS1, AC018450.1, SLC9A9, DIPK2A, PLSCR2, ENSG00000279320, HLTF, HLTF-AS1, PFN2, ENSG00000240477, MBNL1, MBNL1-AS1, ENSG00000290079, GMPS, AC104472.5, AC084036.1, SSR3, LEKR1, ENSG00000241879, LINC00881, ENSG00000289409,
VEPH1, RSRC1, MECOM, MYNN, ENSG00000289233, TNIK, ENSG00000279673, RNU6-348P, TBL1XR1, LINC00501, AC007953.1, ZMAT3, PIK3CA, PIK3CA-DT, KCNMB3, MFN1, LOC124906348, PEX5L, PEX5L-AS2, AC092953.2, B3GNT5, SNHG33, KLHL6, PARL, RPSAP31,
ENSG00000283765, ABCC5, ABCF3, AC107294.1, AC107294.3, LIPH, ST6GAL1, ENSG00000228952, CCDC50, LINC02026, LOC102724877, HES1, ENSG00000289385, ENSG00000214145, ATP13A3, ENSG00000233058, TMEM44, ENSG00000229334, XXYLT1, AC069213.1, TNK2, ENSG00000224614, RNU7-18P, RN7SL738P, SMCO1,
NAA50P2, PAK2, FYTTD1, LRCH3, DRC9, LMLN, ZNF718, PIGG, ZNF721, CTBP1-DT, TNIP2, ADD1, ENSG00000249673, MRFAP1, TBC1D14, AC097382.3, LOC100422637, BOD1L1, MIR5091, ZBED11, ENSG00000288606, LAP3, PACRGL, SOD3, RBPJ,
TBC1D19, LOC124900179, ENSG00000286212, RELL1, PSME2P4, LINC01258, AC021860.1, KLHL5, UGDH, UGDH-AS1, SMIM14, SMIM14-DT, PDS5A, RHOH, LINC02265, RBM47, SRD5A3-AS1, NMU, RNU6-652P, EXOC1-AS1, SPMAP2L, TMPRSS11F, TMPRSS11B, ENAM-AS1, RUFY3,
AC009570.1, PPBP, CXCL3, CXCL2, ENSG00000289241, PARM1-AS1, AC107072.1, ENSG00000233860, AC112253.1, BMP2K, BMP2K-DT, ANTXR2, RASGEF1B, ENSG00000249262, NUDT9, SMARCAD1, SMARCAD1-DT, RAP1GDS1, ENSG00000214559, ENSG00000289532, METAP1, ADH5, LOC100507053, PPP3CA, PPP3CA-DT,
SLC39A8, SLC9B2, CXXC4-AS1, LOC101929577, LEF1, LEF1-AS1, MCUB, PLA2G12A, GAR1, GAR1-DT, LINC02945, ENSG00000243280, SNHG8, SNORA24, EXOSC9, AC053545.1, LOC105377411, INTU, PGRMC2, LOC101927259, LINC03140, AC093766.1, ENSG00000145391, AC112236.2, MGST2,
ENSG00000290022, SMARCA5, ENSG00000245112, MIR7849, LRBA, AC079340.1, RN7SL446P, ENSG00000287642, TRIM2, TMEM131L, C4orf46, ETFDH, LOC124900922, PPID, ENSG00000248552, TMA16, NEK1, GALNT7, GALNT7-DT, HMGB2, ENSG00000288728, MIR4276, HPGD, ENSG00000251584, ENSG00000250636,
WWC2-AS1, AC084871.1, ACSL1, MIR3945HG, LOC124900931, AC116351.2, LOC105374625, MED10, ENSG00000287031, AC116361.1, AC091965.4, MARCHF6, MARCHF6-DT, LINC02212, DAP, DAP-DT, ENSG00000288967, ENSG00000250984, TARS1, ENSG00000249572, AC008957.2, EGFLAM-AS4, AC008964.1, FYB1, C9,
PRKAA1, ENSG00000288911, SELENOP, ANXA2R, ANXA2R-AS1, TUBAP14, ENSG00000249069, IL6ST, IL6ST-DT, ANKRD55-AS1, SMIM15, ENSG00000251279, KIF2A, IPO11, CENPK, AC010359.3, MAST4, ENSG00000229666, PIK3R1, ENSG00000248884, MCCC2, AC008972.1, LINC01332, CERT1, POLK,
IQGAP2, S100Z, HOMER1, LOC124901013, MSH3, DHFR, COX7C, MEF2C, AC123595.1, AC123595.2, ARRDC3, ENSG00000250362, AC008592.2, CAST, AC020900.1, ERAP1, ENSG00000251513, CHD1, LOC100289230, GIN1, PPIP5K2, FER, STARD4, STARD4-AS1, APC,
SRP19, CCDC112, FEM1C, TICAM2, ENSG00000249249, DTWD2, DMXL1, ENSG00000249494, TNFAIP8, HSD17B4, SLC27A6, ENSG00000279370, AC063976.1, SLC22A4, ENSG00000197536, ENSG00000283782, TH2LCRR, ENSG00000230612, LEAP2, ZCCHC10, ENSG00000287054, ENSG00000279691, ENSG00000288758, IL9, SMAD5,
ENSG00000274934, ENSG00000275646, ENSG00000277524, SMAD5-AS1, CTNNA1, CTNNA1-AS1, STING1, AC008667.3, AC008667.4, VTRNA1-1, ENSG00000292256, ENSG00000288892, DIAPH1, ENSG00000228737, NR3C1, FBXO38, ENSG00000247199, ENSG00000253852, SYNPO, DCTN4, SMIM3, ANXA6, AC008641.1, LARP1, THG1L,
UBLCP1, ENSG00000288764, CCNG1, ENSG00000254186, MAT2B, LOC102546299, DOCK2, STK10, ENSG00000290019, AC110011.1, ATP6V0E1, CREBRF, LINC01484, CEP192P1, ENSG00000289731, ENSG00000290935, ENSG00000280139, FAF2, GRK6, DOK3, CANX, MAML1, ENSG00000253480, AC008443.9, DUSP22,
SERPINB1, SERPINB6, LINC01011, TGILR, RPS25P7, AL138831.2, ENSG00000288904, ENSG00000279368, AL031123.2, ENSG00000288860, ERVFRD-1, NEDD9, LOC101928253, EDN1, LOC100130357, AL008729.2, ENSG00000287626, ENSG00000217078, NUP153, ENSG00000272269, LNC-LBCS, E2F3, MRS2, H4C2, HFE,
ENSG00000283064, H2AC7, H2BC7, ENSG00000282988, H3C9P, LOC101928743, ENSG00000290055, BTN1A1P1, LOC105374988, ABT1, H2BC11, PRSS16, CDCA7P1, ZNF204P, OR2W4P, ENSG00000219392, ZKSCAN4, ENSG00000273712, ZSCAN31, ENSG00000289467, ENSG00000290051, ZSCAN12, ZSCAN23, LINC01623, TRIM39,
HCG18, ENSG00000270604, RPP21, LINC02569, ABCF1, ENSG00000290047, TUBB, ENSG00000237775, MIR6832, CSNK2B, GPANK1, VARS1, HSPA1B, ENSG00000289829, SNORD48, SNHG32, WHR1, DXO, ENSG00000230313, TAPBP, KIFC1, NUDT3, RPL7P25, RPL10A, LOC124900228,
AL033519.5, BRPF3, ENSG00000246982, CDKN1A, DINOL, PPIL1, PI16, CCDC167, TUBBP9, ENSG00000237947, TREML2, PGC, USP49, CCND3, TAF8, TBCC, CNPY3, ENSG00000287825, PEX6, CUL9, ENSG00000220614, LOC105375070, HSP90AB1, SLC35B2, CD2AP,
ENSG00000270761, ADGRF4, RHAG, CRISP1, TRAM2, TRAM2-AS1, LINC01564, DST, BAG2, ENSG00000226803, RAB23, PTP4A1, AL135905.1, LOC128125822, ENSG00000227706, AL713998.4, AL606923.2, RPS6P8, MTO1, TTK, LINC02542, IBTK, ENSG00000287294, SNX14, ZNF292,
LOC124901355, ENSG00000213204, CFAP206, ENSG00000216324, AKIRIN2, ENSG00000279565, LOC124901358, PNRC1, PNRC1-DT, MAP3K7, UFL1, ENSG00000233797, POU3F2, USP45, CCNC, LIN28B, LIN28B-AS1, ENSG00000290011, ENSG00000284999, ATG5, MTRES1, BEND3, FOXO3, ENSG00000287044, RNY3P11,
TRAF3IP2, LINC02527, FRK, DSE, TSPYL4, ENSG00000234117, TRAPPC3L, CALHM5, NUS1, ENSG00000289372, CEP85L, TPD52L1, HDDC2, HEY2, NCOA7, RNF146, EPB41L2, RNU4-18P, SGK1, AL355881.1, ENSG00000220378, LINC03002, ENSG00000236703, AL049552.1, LOC124901407,
LOC124901409, ENSG00000220412, TNFAIP3, LOC102723690, ENSG00000229017, PEX3, ADAT2, RNA5SP221, ENSG00000257065, LTV1, PLAGL1, ENSG00000276680, AL138916.1, STXBP5-AS1, LOC124901426, LATS1, LOC645967, LRP11-AS1, ULBP1, ENSG00000219747, LINC02840, MIR1273C, SNX9-AS1, EZR, EZR-AS1,
LINC02901, RSPH3, TAGAP-AS1, SOD2, MAP3K4, MAP3K4-AS1, Z97205.1, AL356123.1, LINC01558, PHF10, AL354892.1, AL354892.2, PDGFA-DT, AC073957.2, AC093734.1, CHST12, GNA12, LINC02983, ENSG00000273084, RNU6-218P, DAGLB, ZNF316, LOC107986763, ENSG00000244167, ENSG00000283117,
COXFA4, AC007029.1, TMEM106B, ETV1, CRPPA, LOC317727, AC073333.1, SP8, MIR1183, STEAP1B-AS1, SNX10, ENSG00000286507, MTURN, ZNRF2, GGCT, BBS9, ENSG00000228015, ENSG00000287249, EPDR1, CDK13, ENSG00000259826, LINC01448, ENSG00000290065, STK17A, H2AZ2,
FASTKD4, GRB10, VOPP1, CCT6A, PSPH, CHCHD2, ZNF92, POM121, AC211476.2, CLDN4, ENSG00000279005, GTF2I, CCL24, ENSG00000289059, ZP3, PHTF2, EIF4EP4, ELAPOR2, DMTF1, ENSG00000105793, ENSG00000280440, AC079760.1, CYP51A1, CYP51A1-AS1, CDK6,
CDK6-AS1, HEPACAM2, RNU6-532P, SEM1, CCZ1P1, ENSG00000284707, PDAP1, BUD31, ZNF789, ZNF394, GAL3ST4, PPP1R35, PPP1R35-AS1, TFR2, SRRT, FBXL13, NFE4, ATXN7L1, NAMPT, CTB-30L5.1, RNA5SP236, PIK3CG, ENSG00000243193, DUS4L, COG5,
DUS4L-BCAP29, LOC105375448, TMEM168, GPR85, CAV2-DT, CAV2, MET, ENSG00000235945, ENSG00000004866, ST7-OT4, ENSG00000275359, ENSG00000277583, ENSG00000224897, ENSG00000280347, GCC1, ARF5, SND1, CALU, OPN1SW, AC011005.4, STRIP2, NRF1, AC078846.1, CEP41, LINC-PINT,
AC058791.1, MKLN1, MKLN1-AS, CNOT4, ENSG00000271414, STMP1, RNU6-1154P, CREB3L2, RNU6-1272P, RNU1-58P, MKRN1, BRAF, ENSG00000239944, KEL, CASP2, ENSG00000231840, TPK1, CUL1, RNY1, GHET1, KRABD3, LINC00996, NOS3, CHPF2, ENSG00000272661,
PRKAG2, GALNT11, XRCC2, AC099552.5, INSIG1, INSIG1-DT, RNF32-AS1, ENSG00000288985, AC100810.3, MIR3674, LINC03021, MCPH1, MCPH1-DT, MIR4659B, ENSG00000291048, RNU7-55P, PPP1R3B, ENSG00000248538, FDFT1, AC069185.1, ENSG00000255144, LONRF1, VPS37A, CNOT7, LOC105379311,
LINC03023, XPO7, DMTN, EGR3, TNFRSF10B-AS1, R3HCC1, ENSG00000253483, SLC25A37, PPP2R2A, BNIP3L, ELP3, ZNF395, INTS9, HMBOX1, SARAF, AC044849.1, MBOAT4, TTI2, SNORD13, AC137579.1, RAB11FIP1, AC084024.3, STAR, NSD3, AC087623.2,
ANK1, ENSG00000289514, AP3M2, THAP1, ENSG00000286837, ENSG00000290028, MCM4, PRKDC, AC044893.2, RNU6ATAC32P, RNU4-50P, MTFR1, AC084082.1, ENSG00000285655, MYBL1, VCPIP1, SGK3, ENSG00000245910, TERF1, RDH10-AS1, STAU2, ENSG00000244295, PKIA, ZC2HC1A, ENSG00000286675,
LOC124902076, LOC105375924, CHMP4C, CA1, WWP1-AS1, DECR1, ENSG00000253394, TMEM64, LOC124906712, RUNX1T1, AC010834.1, CPQ, LAPTM4B, POLR2K, YWHAZ, SLEAR, AP001330.4, AP002907.1, ENSG00000253633, PKHD1L1, SYBU, TRPS1, TAF2, AP005717.2, ENSG00000253819,
SACK1A, ENSG00000253258, C8orf76, ZHX1, ENSG00000253227, RNF139, RNF139-DT, LINC00964, LOC105375743, ZNF572, SQLE, SQLE-DT, RN7SL329P, ENSG00000253111, MYC, CASC11, PVT1, ENSG00000278324, MIR1205, MIR1208, ENSG00000229140, LOC124902027, EFR3A, AC107375.1, CHRAC1,
PTK2, ENSG00000280035, SLC45A4, LINC01300, LY6S-AS1, ENSG00000254812, ENSG00000181135, AC233992.1, FBXL6, SLC52A2, ZNF517, ENSG00000255530, SMARCA2, PUM3, ENSG00000289552, CDC37L1, CDC37L1-DT, RCL1, JAK2, NFIB, ENSG00000237137, CDCA4P1, FREM1, AL512643.2, CCDC171,
ACER2, FOCAD, IFT74, IFT74-AS1, C9orf72, B4GALT1, B4GALT1-AS1, SPINK4, NFX1, GALT, ENSG00000258728, IL11RA, ENSG00000279489, ENSG00000287287, TLN1, RNU6-677P, ZBTB5, RNU7-124P, SHB, ENSG00000291061, ENSG00000288771, TJP2, ALDH1A1, ANXA1, ENSG00000237529,
UBQLN1, UBQLN1-AS1, ENSG00000288968, LINC02843, ENSG00000289123, NFIL3, SPTLC1, SNORA84, MIR3651, BICD2, FAM120A, FAM120AOS, PHF2, PTPDC1, AL360020.1, MIRLET7A1HG, ZNF169, ZNF510, MIR1302-8, XPA, HEMGN, GALNT12, LOC124902229, AL359710.1, RN7SL75P,
MSANTD3, AL359552.1, CTNNAL1, EPB41L4B, RNU6-1039P, ECPAS, SUSD1, ENSG00000225513, PRPF4, CDC26, CUTALP, RBM18, MRRF, PTGS1, PDCL, RC3H2, DENND1A, ZBTB43, STXBP1, ENG, EEIG1, AL360268.1, KYAT1, NUP188, DOLK,
CRAT, PTPA, UBE2V1P4, ENSG00000224988, ENSG00000288956, FNBP1, AL136141.1, ENSG00000289933, AIF1L, AK8, SPACA9, GFI1B, EGFL7, FBXW5, C8G, MAN1B1, MAN1B1-DT, RNF224, PPP2R3B, AL732314.6, CD99, ARSH, PNPLA4, ENSG00000285679, TBL1X,
CLCN4, RNU6-800P, LOC105373133, ENSG00000289959, TCEANC, RAB9A, GEMIN8, ACE2, ENSG00000286724, RPS6KA3, ACOT9, ENSG00000238123, MIR3937, BCOR, ENSG00000288856, LINC03099, USP9X, CASK, DUSP21, ZNF674-AS1, ZNF674, UBA1, CFP, ELK1, ZNF182,
SPACA5, EBP, ENSG00000286268, SUV39H1, GATA1, HDAC6, SLC35A2, ENSG00000279155, KCND1, ENSG00000289245, AC232271.1, CCNB3, ENSG00000270497, PFKFB1, VCF2, AL034397.2, MIR223HG, HEPH, YIPF6, ENSG00000289038, FOXO4, ZMYM3, NONO, OGT, XIST,
ENSG00000278039, JPX, ENSG00000274430, ENSG00000276784, ENSG00000226515, UPRT, ITM2A, ENSG00000231643, DNAAF6, NUP62CL, ACSL4, ENSG00000289365, SNORD96B, SOWAHD, UPF3B, RHOXF1-AS1, LAMP2, CHCHD2P1, ZNF280C, PABIR3, ENSG00000225400, AL683813.1, VMA21, AF274853.1, GABRE,
ENSG00000063587, ENSG00000232725, HCFC1, TMEM187, EMD, RN7SL697P, FAM3A, G6PD, IKBKG, GAB3, MPP1, IL9R

Transcription factor: SOX6 (SRY-box transcription factor 6)
